microRNA set: TRAF5
Species: Homo sapiens
Database: miEAA, miRTarBase mature

microRNAs (21):
- hsa-miR-3924
- hsa-miR-297
- hsa-miR-511-3p
- hsa-miR-603
- hsa-miR-5011-5p
- hsa-miR-567
- hsa-miR-26b-5p
- hsa-miR-329-3p
- hsa-miR-362-3p
- hsa-miR-4768-3p
- hsa-miR-223-5p
- hsa-miR-4789-3p
- hsa-miR-6500-3p
- hsa-miR-574-5p
- hsa-miR-3941
- hsa-miR-4433a-3p
- hsa-miR-6867-5p
- hsa-miR-383-5p
- hsa-miR-3614-5p
- hsa-miR-8485
- hsa-miR-1277-5p
